fungiform papilla formation (GO:0061198)
Homo sapiens, miEAA, GO Annotations indirect mature

microRNAs (15):
hsa-miR-92a-3p hsa-miR-874-3p hsa-let-7f-5p hsa-miR-24-3p hsa-miR-30a-5p hsa-miR-34a-5p hsa-miR-671-5p hsa-miR-449a hsa-miR-455-3p hsa-miR-615-3p hsa-miR-449b-5p hsa-miR-149-5p hsa-miR-1-3p hsa-miR-145-5p hsa-miR-520h
